# abnormal development of cranial neural crest

Organism: Xenopus laevis
Source: Xenbase phenotype annotations

An abnormal development of the cranial neural crest.

Genes whose perturbation gives this phenotype (2):
- chd1.L (chromodomain helicase DNA binding protein 1 L homeolog): morpholino injection PMID:32918369
- chd1.S (chromodomain helicase DNA binding protein 1 S homeolog): morpholino injection PMID:32918369

Identifier: XPO:0132183
